# Osteoblast:Bone Marrow

Organism: Homo sapiens
Source: Enrichr library CellMarker Augmented 2021
Set type: marker genes of a cell type
Resource: http://biocc.hrbmu.edu.cn/CellMarker/

Genes (98):
NATD1, P2RY13, MYL9, KLHDC8A, FLT1P1, LRP1, ARAP3, BTNL8, LRRC4, TMEM132D, VCAN, HBA2, ADGRG3, FPR1, FCGRT, PHOSPHO1, MMP25, CXCR1, CLDN10, CRIP3, PPP1R14A, DYSF, NECAB2, DEFA1B, NHSL2,
PGLYRP1, TPPP3, HBA1, COL18A1, CXCR2, PDZD4, FKBP8, C10orf105, CSNK1A1L, NSUN7, TSPAN18, OAZ2, ALDH2, FCGR3B, SFRP2, GPR27, PRSS33, SULF2, HBB, FXYD6, CYP27A1, CLC, TSHZ3, TMEM252, TGM3,
ALPL, HBM, LYNX1, WLS, ADGRE3, AHSP, LDB2, MGAM, ALPG, CYYR1, TECPR2, TNFRSF10C, GLT1D1, LRRN1, SERPING1, FPR2, CEACAM3, ZDHHC19, TP53I11, DAAM2, PTGDS, CMTM2, DEFA1, ARHGEF40, IL34,
CD177, GPR162, CA4, EPHB1, RNF175, MTCO3P5, LTF, DPEP3, AQP9, TEK, OXER1, TCN2, PROK2, NLRP9P1, DEFA3, OLFM1, ACSS3, SLC5A9, WDR86, SELENBP1, AOC3, CSF2RBP1, LIN7A
